# ARNTL (basic helix-loop-helix ARNT like 1)

Organism: Homo sapiens
Source: ChEA3 tissue library, prostate
Content: genes co-expressed with the factor in samples of this tissue

Co-expressed genes (300):
PTPRE OSMR SWAP70 PDE8A MYOF CRIM1 SSH1 CLCF1 PRKCQ ENTPD7 AVPI1 C11orf86 CD70 VSIR CHST15 CCN5 GPSM2 FGD6 TEAD1 OSBPL3 NPC1 HTATIP2 ARHGAP5 TMOD3 STAMBPL1
HEATR5A ANKRD33B UGCG PIP5KL1 CSF1 PROSER2 GLS PLPPR3 P2RY6 BARHL2 MBIP SOS2 IQGAP1 IL15RA MAP4K5 GPRC5A TNFSF9 ABCC2 BCAT1 CAV2 SHC1 BTG3 R3HCC1L CHUK ADAMTSL5
L3MBTL4 PTPN12 IGFBPL1 SEPTIN10 RP4-663N10.2 RPL31P11 MYO3A FMNL2 KIFC3 PTGES OPTN FOXE1 CNTNAP1 KCNH1 PRTFDC1 KIRREL1 CDIN1 CHMP1B RASAL2 PPP4R1 AKR1E2 CACUL1 HMG20A SMC6 SLC6A6
EID3 SEMA4B NXN PRSS12 RAB31 KIRREL2 DPY19L1 LIMA1 ETS2 CHRNB1 CDC37P1 AKR1B1 RBBP8 CSGALNACT2 OR2H2 BEND7 CELF2 METTL4 STK24 ABLIM1 PTPN14 DOCK11 RRAS2 C11orf91 NKX2-1
SFR1 SFTA3 CUTC TRIM6 CAMK1D PYGL CCSER2 BDNF ZBTB38 TRIM16 SLFN12 LAMA1 RGS20 SLC67A1-AS STK17A MAP3K8 KLF5 CCDC82 OAT DST LMO3 TNFRSF1A IER3 PLEKHA1 SNRPCP1
ANXA1 AMOTL2 TPBG SYT12 CLIP4 TRIP10 TGIF1 TRIM16L LDLR PNMA2 PELI1 HACD1 DSE ELK3 MYBL1 PATL1 DUSP5 CCDC88A ABI1 GNAL AGFG1 NFE2L2 GRAMD1B SLC36A4 LY6K
AP4E1 TJP2 ATP10A DBNDD2 EHD2 SLK MSLN MELTF RBMS2 SMOX KCTD9 TEX36 SLC25A21 PIP4K2A PDE4A ITPRIP SLC16A5 PHLDB2 RARG WAPL RAB34 ERLIN1 NUAK2 LATS2 TMX1
ATP2B4 PPTC7 JDP2 WWC2 PCGF5 SMAD3 CT83 ZNRF2 NIFKP8 HHEX MARK1 RP1-145M24.1 ADORA1 SCFD1 PLAUR HRH1 AC009237.17 AC009238.7 CTSLP1 SPRY2 FAS LHX1 SHOC1 MCU PALM2AKAP2
PAM EREG NNMT ALPG PITPNM3 CRKL CCNJ TMEFF1 PLCD3 CFL2 TRNP1 ARL14EPL SBK3 PI4K2A PAK1 PHLDA1 SEC61A2 GPAT3 SACK1B C19orf33 LUZP1 NFKBIE RPSAP71 NFKBIA DEPDC7
RP11-443P15.2 MAPK8 VCPKMT EDIL3 SHISAL1 AC234582.1 BTG4 FAM110C ANKRD1 GKN1 CABYR CLDN1 HORMAD2 IGDCC4 CAVIN3 LYN OTUD1 SACK1C SLC6A3 NCEH1 UBASH3B SOWAHC BNC1 CYP2S1 CD44
CDHR1 ETS1 SIK3 HNRNPA1P33 IER5 CAVIN4 B3GNT5 CD55 MICAL3 ACSL4 USP44 PTP4A2P1 NHS ADM TXNRD1 SERPINB1 AP3B1 ARSJ TCP11L1 SERTAD2 PSTPIP2 PPP4R4 UPP1 SAV1 FNDC3B
EBAG9P1 ADAM17 ELF4 FAM24B GRAMD2B TAF4B KRT7 SFMBT2 RELB KRT17P1 NTN4 INPP5F LYPD3 RASA2 MTRR AIFM2 PTBP3 VWA7 RPSAP6 DAW1 ABTB2 DMKN ARHGAP21 RAB5CP1 GRIP1
